Organism: Xenopus tropicalis
Source: Alliance of Genome Resources disease annotations
Evidence codes: IEA electronic annotation

Associated genes (1):
- xilr1 (Ig-like receptor 1): implicated via orthology, IEA based on IGSF1 (Hsa), Igsf1 (Mmu)

Disease: IGSF1 deficiency syndrome
A syndrome characterized by hypothyroidism that is present at birth, delayed testosterone increase in puberty, and testicular enlargement in adulthood that has material basis in mutation of the IGSF1 gene on chromosome Xq26.
Identifier: DOID:0111140
Synonyms: central hypothyroidism and testicular enlargement; central hypothyroidism with testicular enlargement; CHTE; IGSF1-RELATED CONDITION; X-linked central congenital hypothyroidism with late-onset macroorchidism; X-linked central congenital hypothyroidism with late-onset testicular enlargement
Parent terms: is a X-linked recessive disease; is a hypothyroidism; is a testicular disease
